Transcription factor: TRAFD1 (TRAF-type zinc finger domain containing 1)
Species: Homo sapiens
Database: TransmiR v3, ChIP-seq

Level 1: binding at a predicted promoter (4):
hsa-mir-12136, hsa-mir-4485, hsa-mir-4793, hsa-mir-7-3
